Organism: Homo sapiens
Source: DisGeNET, all sources
Class: Disease or Syndrome

Score 0.3 or more (4):
NR5A1 CYP11A1 SGPL1 ABCD1

Score 0.1 to 0.3 (42):
NR0B1 BAX BCL2 PLA2G2A POMC AAAS MCM4 GK PROP1 SRY SAMD9 GATA4 HBB SNHG14 LIPA MAP3K1 NDN PEX6 PEX5 SAA1 SNRPN SOX9 VAMP7 WT1 MKRN3
HERC2 MKRN3-AS1 ZFPM2 NPAP1 GMPPA WAC WWOX MAGEL2 RBM28 STEAP3 DMRT3 TRAPPC11 LHX4 PWAR1 SNORD115-1 PWRN1 SNORD116-1

Score below 0.1, mostly text-mined (44):
STAR, SF1, CYP2B6, CYP17A1, MC2R, REN, TBX19, AANAT, ALB, AVP, SERPINA6, CORT, CREB1, CRH, CSNK1A1, CYP11B1, CYP21A2, GH1, NR3C1, HLA-DOA, IGF1, CXCL8, MAT2A, NFKB2, PBX1,
PIN1, PRF1, PRKAR1A, PRKAR2A, PRKCB, MAPK1, PTH, TLR3, TPO, WEE1, PER3, EIF2B2, CLOCK, CITED2, CREB3, NNT, SLC30A10, CHD7, SLC30A8

Disease: Adrenal gland hypofunction
UMLS: C0001623
